fluspirilene
Homo sapiens, DrugCentral

Targets (19):
- ADRA2A (adrenoceptor alpha 2A): pKi 6.244; gpcr
- ADRA2B (adrenoceptor alpha 2B): pKi 7.319; gpcr
- ADRA2C (adrenoceptor alpha 2C): pKi 7.208; gpcr
- ADRB1 (adrenoceptor beta 1): pKi 6.229; gpcr
- ADRB2 (adrenoceptor beta 2): pKi 6.292; gpcr
- DRD2 (dopamine receptor D2): pKi 9.436; gpcr
- DRD3 (dopamine receptor D3): pKi 8.409; gpcr
- DRD4 (dopamine receptor D4): pKi 8.056; gpcr
- GLRA1 (glycine receptor alpha 1): pEC50 5.92; ion channel
- HRH1 (histamine receptor H1): antagonist; pKi 7.9; gpcr
- HTR1A (5-hydroxytryptamine receptor 1A): antagonist; pKi 7.2; gpcr
- HTR1B (5-hydroxytryptamine receptor 1B): pKi 5.951; gpcr
- HTR1D (5-hydroxytryptamine receptor 1D): antagonist; pKi 6; gpcr
- HTR1E (5-hydroxytryptamine receptor 1E): antagonist; pKi 5.6; gpcr
- HTR2A (5-hydroxytryptamine receptor 2A): antagonist; pKi 8; gpcr
- HTR2B (5-hydroxytryptamine receptor 2B): pKi 6.82; gpcr
- HTR6 (5-hydroxytryptamine receptor 6): pKi 5.93; gpcr
- KCNH2 (potassium voltage-gated channel subfamily H member 2): pIC50 5.64; ion channel
- OPRL1 (opioid related nociceptin receptor 1): pKi 6.3; gpcr
